Organism: Mus musculus
Source: Enrichr library MGI Mammalian Phenotype Level 4 2024
Set type: genes associated with a phenotype
Resource: http://www.informatics.jax.org/

Genes (42):
Agps, Alkbh1, Atf4, Bcar3, Bfsp1, Bfsp2, Bin3, Bmal1, Cpox, Cryaa, Cryab, Cryba1, Crybb2, Cryga, Crygb, Crygc, Crygd, Crygs, Fgf10, Foxe3, Fyco1, Gja8, Gje1, Hsf4, Lim2,
Loxl1, Lss, Maf, Mip, Myh9, Nhs, Pank4, Pax6, Pex7, Pxdn, Pygo2, Rb1, Sipa1l3, Sparc, Srebf2, Tdrd7, Tpm2

Gene list: Abnormal Lens Fiber Morphology MP:0002840
